Organism: Homo sapiens
Source: Harmonizome dataset GO Molecular Function Annotations
Set type: molecular function
Association: gene-molecular function associations from curated gene annotations
Measurement: association by literature curation

Genes (22):
ERO1A, ERO1B, ERP27, ERP29, ERP44, GLRX2, ITGB3, P4HB, PDIA2, PDIA3, PDIA4, PDIA5, PDIA6, PDILT, PIGK, QSOX1, TMX1, TMX3, TMX4, TXNDC11, TXNDC2, TXNDC5

Set: intramolecular oxidoreductase activity, transposing s-s bonds
Catalysis of an oxidation-reduction (redox) reaction in which the hydrogen donor and acceptor are the same molecule, one or more sulfur-sulfur bonds in the molecule are rearranged, and no oxidized product appears. (Gene Ontology, GO_0016864)
Link: http://amigo.geneontology.org/amigo/term/GO:0016864
